Organism: Homo sapiens
Source: Gene Ontology annotations
Aspect: molecular function
Evidence codes: IBA biological aspect of ancestor; IDA direct assay; IEA electronic annotation; IMP mutant phenotype; IPI physical interaction

Genes annotated directly (9):
- ACKR1: enables, IPI with CCL5 PMID:7517217
- ACKR2: enables, IBA; IEA
- ACKR5: enables, IDA PMID:37554323
- CCR1: enables, IPI with CCL3 PMID:10660125; IPI with CCL23 PMID:10660125; IPI with CCL3 PMID:15764707; IPI with CCL3 PMID:7545673; 3 more
- CCR3: enables, IDA (has input CCL24; has input CCL11; has input CCL26) PMID:11425309; IBA; IEA
- CCR5: enables, IPI with UniProtKB:P13236 PMID:10383387; IPI with CCL3 PMID:10679098; IPI with UniProtKB:P13236 PMID:10679098; IPI with CCL3 PMID:8699119; 3 more
- CCR6: enables, IMP PMID:12081481; IDA PMID:20068036; IBA; IEA
- CXCR4: enables, IPI with UniProtKB:Q98157 PMID:25612609; IBA
- ZFP36 (ZFP36 zinc finger CCCH-type): enables, IPI with CCL3 PMID:21784977

Genes annotated directly: enables, IBA (15):
CCR8 CXCR3 CXCR1 CXCR5 CCR9 CCRL2 CCR4 CCR2 ACKR3 CX3CR1 CCR10 CXCR2 CXCR6 XCR1 ACKR4

Further genes annotated to more specific terms (1):
CCR7

GO term: C-C chemokine binding
Binding to a C-C chemokine; C-C chemokines do not have an amino acid between the first two cysteines of the characteristic four-cysteine motif.
Identifier: GO:0019957
Parent terms: is a chemokine binding
Child terms with annotated genes: chemokine (C-C motif) ligand 2 binding (1); chemokine (C-C motif) ligand 12 binding (1); chemokine (C-C motif) ligand 7 binding (2); chemokine (C-C motif) ligand 19 binding (1); chemokine (C-C motif) ligand 21 binding (1); chemokine (C-C motif) ligand 5 binding (2)
